Organism: Homo sapiens
Source: Harmonizome dataset CTD Gene-Chemical Interactions
Set type: chemical
Association: gene-chemical associations by manual literature curation
Measurement: association by literature curation

Genes (76):
- ACAN (aggrecan)
- ADAMTS20 (ADAM metallopeptidase with thrombospondin type 1 motif 20)
- ADAMTS5 (ADAM metallopeptidase with thrombospondin type 1 motif 5)
- ADAMTS9 (ADAM metallopeptidase with thrombospondin type 1 motif 9)
- AKT1 (AKT serine/threonine kinase 1)
- ALPL (alkaline phosphatase, biomineralization associated)
- APOA1 (apolipoprotein A1)
- APOB (apolipoprotein B)
- B3GAT3 (beta-1,3-glucuronyltransferase 3)
- BCL2L1 (BCL2 like 1)
- BMAL1 (basic helix-loop-helix ARNT like 1)
- CASP3 (caspase 3)
- CCL2 (C-C motif chemokine ligand 2)
- CCL5 (C-C motif chemokine ligand 5)
- CDKN1A (cyclin dependent kinase inhibitor 1A)
- CDKN1B (cyclin dependent kinase inhibitor 1B)
- CHUK (component of inhibitor of nuclear factor kappa B kinase complex)
- CLOCK (clock circadian regulator)
- CTSD (cathepsin D)
- CXCL8 (C-X-C motif chemokine ligand 8)
- CYCS (cytochrome c, somatic)
- DDIT3 (DNA damage inducible transcript 3)
- EIF2AK3 (eukaryotic translation initiation factor 2 alpha kinase 3)
- EIF2S1 (eukaryotic translation initiation factor 2 subunit alpha)
- FN1 (fibronectin 1)
- FOS (Fos proto-oncogene, AP-1 transcription factor subunit)
- FURIN (furin, paired basic amino acid cleaving enzyme)
- GFPT1 (glutamine--fructose-6-phosphate transaminase 1)
- HIF1A (hypoxia inducible factor 1 subunit alpha)
- HMOX1 (heme oxygenase 1)
- HSP90B1 (heat shock protein 90 beta family member 1)
- HSPA5 (heat shock protein family A (Hsp70) member 5)
- ICAM1 (intercellular adhesion molecule 1)
- IFNG (interferon gamma)
- IKBKB (inhibitor of nuclear factor kappa B kinase subunit beta)
- IL1B (interleukin 1 beta)
- IL2 (interleukin 2)
- IL4 (interleukin 4)
- IL5 (interleukin 5)
- IL6 (interleukin 6)
- JUN (Jun proto-oncogene, AP-1 transcription factor subunit)
- JUND (JunD proto-oncogene, AP-1 transcription factor subunit)
- MAPK1 (mitogen-activated protein kinase 1)
- MAPK14 (mitogen-activated protein kinase 14)
- MAPK3 (mitogen-activated protein kinase 3)
- MAPK8 (mitogen-activated protein kinase 8)
- MCL1 (MCL1 apoptosis regulator, BCL2 family member)
- MEF2A (myocyte enhancer factor 2A)
- MMP1 (matrix metallopeptidase 1)
- MMP13 (matrix metallopeptidase 13)
- MMP2 (matrix metallopeptidase 2)
- MMP3 (matrix metallopeptidase 3)
- MMP9 (matrix metallopeptidase 9)
- MPO (myeloperoxidase)
- NFKB1 (nuclear factor kappa B subunit 1)
- NFKBIA (NFKB inhibitor alpha)
- NOS2 (nitric oxide synthase 2)
- PARP1 (poly(ADP-ribose) polymerase 1)
- PPARGC1A (PPARG coactivator 1 alpha)
- PTGES (prostaglandin E synthase)
- PTGS2 (prostaglandin-endoperoxide synthase 2)
- RELA (RELA proto-oncogene, NF-kB subunit)
- RPS6 (ribosomal protein S6)
- RPS6KB1 (ribosomal protein S6 kinase B1)
- RUNX2 (RUNX family transcription factor 2)
- SERPINH1 (serpin family H member 1)
- SLC2A4 (solute carrier family 2 member 4)
- SMAD2 (SMAD family member 2)
- STAT1 (signal transducer and activator of transcription 1)
- TGFA (transforming growth factor alpha)
- TGFBR1 (transforming growth factor beta receptor 1)
- TNF (tumor necrosis factor)
- TNFRSF11B (TNF receptor superfamily member 11b)
- TXNIP (thioredoxin interacting protein)
- VEGFA (vascular endothelial growth factor A)
- XDH (xanthine dehydrogenase)

Gene list: Glucosamine
Link: http://ctdbase.org/detail.go?type=chem&acc=D005944
